GO term: positive regulation of lysosomal protein catabolic process
Species: Canis lupus familiaris
Database: Gene Ontology annotations
Description: Any process that activates or increases the frequency, rate or extent of lysosomal protein catabolic process.
Identifier: GO:1905167
Synonyms: positive regulation of cellular protein breakdown in lysosome; positive regulation of cellular protein catabolic process in lysosome; positive regulation of cellular protein catabolism in lysosome; positive regulation of cellular protein degradation in lysosome; positive regulation of lysosomal protein catabolism; positive regulation of lysosomal protein degradation
Parent terms: is a positive regulation of protein catabolic process in the vacuole; is a regulation of lysosomal protein catabolic process
Regulates: positively regulates lysosomal protein catabolic process
Aspect: biological process
Evidence codes: IEA electronic annotation

Genes annotated directly (1):
- LRP1 (LDL receptor related protein 1): involved in, IEA
